GO term: tRNA(Ser) (uridine(44)-2'-O-ribose)-methyltransferase activity
Species: Bos taurus
Database: Gene Ontology annotations
Description: Catalysis of the reaction: Catalysis of the reaction: S-adenosyl-L-methionine + uridine44 in tRNASer = 2'-O-methyluridine44 in tRNASer + H+ + S-adenosyl-L-homocysteine.
Identifier: GO:0141101
Synonyms: tRNA(Ser) (uracil(44)-2'-O-)-methyltransferase activity; tRNA(Ser) (uridine(44)-2'-O-)-methyltransferase activity
Parent terms: is a tRNA (uridine) methyltransferase activity
Aspect: molecular function
Evidence codes: IEA electronic annotation

Genes annotated directly (1):
- TRMT44 (tRNA methyltransferase 44 homolog): enables, IEA
